Curated Gene Ontology annotations of one organism
Evidence codes: EXP inferred from experiment; IPI physical interaction; ISS sequence or structural similarity

2-keto-3-deoxygluconate:proton symporter activity (molecular function, GO:0015649)
- kdgT (2-keto-3-deoxygluconate permease): enables, EXP PMID:3571157

aspartic-type endopeptidase activity (molecular function, GO:0004190)
- outO (Prepilin leader peptidase/N-methyltransferase): enables, ISS

identical protein binding (molecular function, GO:0042802)
- P0C7B7 (Cys-loop ligand-gated ion channel): enables, IPI with UniProtKB:P0C7B7 PMID:18322461; enables, IPI with UniProtKB:P0C7B7 PMID:21713033; enables, IPI with UniProtKB:P0C7B7 PMID:23035248

pectate disaccharide-lyase activity (molecular function, GO:0047489)
- pelX (Pectate disaccharide-lyase): enables, EXP PMID:2254266

pectate lyase activity (molecular function, GO:0030570)
- pelL (Pectate lyase L): enables, ISS

protein-exporting ATPase activity (molecular function, GO:0008564)
- outE (Type II secretion system protein E): enables, ISS

cell outer membrane (cellular component, GO:0009279)
- outD (Secretin OutD): located in, ISS

cytoplasm (cellular component, GO:0005737)
- araC (Arabinose operon regulatory protein): located in, ISS

extracellular region (cellular component, GO:0005576)
- pelX: located in, ISS
- pelL: located in, ISS

plasma membrane (cellular component, GO:0005886)
- outG (Type II secretion system core protein G): located in, ISS
- outO: located in, ISS
- outJ (Type II secretion system protein J): located in, ISS
- outM (Type II secretion system protein M): located in, ISS
- outK (Type II secretion system protein K): located in, ISS
- exuT (Galacturonate transporter): located in, EXP PMID:9530868
- outE: located in, ISS
- outH (Type II secretion system protein H): located in, ISS
- outL (Type II secretion system protein L): located in, ISS
- outI (Type II secretion system protein I): located in, ISS

Organism: Dickeya chrysanthemi
